U2-type catalytic step 2 spliceosome
Xenopus laevis, Gene Ontology annotations

A spliceosomal complex that contains the U2, U5 and U6 snRNPs bound to a splicing intermediate in which the first catalytic cleavage of the 5' splice site has occurred. The precise subunit composition differs significantly from that of the catalytic step 1, or activated, spliceosome, and includes many proteins in addition to those found in the U2, U5 and U6 snRNPs.

Identifier: GO:0071007
Synonyms: major catalytic step 2 spliceosome
Parent terms: is a U2-type spliceosomal complex; is a catalytic step 2 spliceosome
Aspect: cellular component
Evidence codes: ISS sequence or structural similarity

Genes annotated directly: part of, ISS (6):
cwc22.S, cwc15.S, cwc15.L, syf2.S, snrpd3.L, snrpf.S
